Organism: Mus musculus (genes given as human orthologs)
Source: Harmonizome dataset JASPAR Predicted Mouse Transcription Factor Targets 2025
Set type: transcription factor
Association: target gene-transcription factor associations predicted using known transcription factor binding site motifs
Measurement: association by computational motif search

Genes (2500):
SPIN2B, SYCP3, PRAMEF7, VN1R5, PRL, ZNF34, OR8K3, IFNA7, OR5P2, OR4C15, DEFA6, OR5B3, OR4A16, OR8G5, CLDN34, TAS2R14, MRGPRX1, ALYREF, FBXW12, EIF1AY, OR8H3, KRTAP4-5, CSTA, SLCO1A2, RBMY1D,
GBP6, KLRC1, ZNF429, SSX4B, AADACL4, FAM9B, PCDHB5, OR2AG2, OR5H15, CYP3A5, OR10AG1, KRTAP4-3, SIRPB1, OR7G2, SPOP, PRR23B, OR10H2, PRSS2, GZMB, KHDC1L, OR2T5, PLSCR1, PSMA2, MRPL32, OR5T2,
OR10A3, SULT2A1, OR14C36, OR4B1, SERPINB9, LMAN1, OR5AN1, OR4X2, OR7E24, KRTAP10-11, RPL29, CLEC2D, ENDOD1, SPAG6, H2AL3, OAS1, ZNF233, MNDA, POTEA, TRIM5, OR7D4, HSD3B1, OR14A2, TAS2R10, OR8D2,
OR5AC2, CHIA, OR3A1, MRPS35, CES2, SERPINB3, MSANTD5, OR10Q1, C1QTNF1, OR5K4, CLEC4C, TRIM43B, SLC22A9, GPR156, OR7G1, MTFR1, LY6S, WDR24, MAPK14, CCL21, OR2H1, PTDSS2, LINC02610, DENND4C, DEFB136,
GIMAP6, KRTAP13-3, BPNT1, H4C15, ABCC2, FPR2, OR52R1, SERPINA3, CDH19, CD300LF, RAB4A-AS1, SSR2, CWC22, CFAP206, OR5T3, OR5D3, OR5L1, KIF4B, SPATA31F1, SERPINB5, OR6C6, NLRP9, MPC1L, LOC107987479, CYP4F12,
GMNN, NLRP4, OR51B6, MMP1, GLO1, C3AR1, PAM16, GPRC6A, OR5M3, OR4K15, CES1, OR52N2, OR8D1, ZFP42, TTC14, OR7A17, SAA4, DHTKD1, UGT1A6, LGI4, H2BC4, PPP6R2, OR4D10, ATP8A2, PCDHGA10,
TNFSF10, TMT1A, KLK1, CAPZA1, OR4C46, RAB18, ABCC9, ISCA1, MAGEC3, MAGEA10, SERPINB6, LINC02560, ZNF845, RGSL1, ABCA6, RIOX2, OR4C45, TRIM6-TRIM34, OR2Y1, CAV1, TAAR8, FAM177A1, TMPRSS7, ENAM, OR52E6,
OR4C16, OR56A4, EIF4A3, RRS1, PCDHGA5, FZR1, SERPINB1, THOC5, VN1R4, UGT2A1, CTSE, BCL2A1, FYN, MRPS2, CCNB3, RINT1, FAM234B, TRIM58, OR4F17, PSMD14, MTHFD2, CREB3L3, SLFN12L, GPER1, LGALS3,
AKR1B10, MYO1E, F2RL2, HAVCR1, CRISP3, RNASEH1, CYP2A7, MSN, ADH7, CD79A, OLFM3, VDAC2, TRIM61, NANOS2, RDH16, MAPRE2, ZCWPW2, RIMBP3C, MSRB2, NUP42, CBR1, FCMR, OR2A14, CD200R1, ADAM2,
NOBOX, DEGS1, RPS6KA5, KLK6, SPDYE21, TAF1B, PGBD5, PCDHA9, PBDC1, MBOAT4, SCAMP2, CHAMP1, NT5C3A, OR5AL1, AADACL3, ZPLD1, POLR1F, HEBP1, CDH17, CYP4B1, CPSF6, BACE1, MAP2K5-DT, MAGEB18, FAM117B,
SUSD6, CHCHD4, SLC25A38, TAF9, SYNGR1, CDK2AP1, ELL2, DUSP21, CEP192, SGO2, LRR1, OR2AJ1, TMEM215, TBC1D9, CD36, MTRF1, CLSTN1, XIAP, LPIN2, RNF7, DEFB132, ACTL6B, SLC38A1, TCTN2, OR9K2,
GALP, DEFB110, OR5M1, VPS72, CCDC200, SFTPA2, SESN3, KIR2DL4, PCDHA5, HYAL3, COLEC12, TAF4B, ATAD5, ADD3, TAS2R13, AZIN2, FAM216B, ATG14, GBP4, KIF24, TFPI2, PHF11, ZFP30, LRRC66, TLR1,
SLC25A31, GRID2IP, FNDC7, POLR3E, UBR3, MMP27, SPATA31G1, ZNF780A, RAMAC, CSRP1, OR8K5, OR10D3, NFKBIZ, ISL2, PRSS21, DEFB128, PCDHA2, OR2AK2, ZNF892, GPLD1, ERFE, RPL28, DDI2, ELP3, CSTF2T,
CCDC81, NUDT9, TAS2R46, CMC4, DHX34, RNASEH2C, SLC22A16, DDB2, BBS1, TRIM10, GP6, H2BC13, POT1, OR11H7, RSRC2, KCNA4, SAT2, RPL15, TLR4, ZNHIT3, CEP128, TMEM128, OR9I1, PCDHGB7, OR5C1,
OR56B2, RAD17, POC5, A1CF, CELA3A, MOB1A, PEF1, ABT1, DSCAM, ANAPC5, FBXO47, BFAR, OR8U3, SLC45A1, OR6C70, SND1, HMGCS1, NEK9, GCG, IST1, IL11RA, ATG2A, OCEL1, PNKD, MOB1B,
PRR32, ACAD10, PCDHB9, OR51F1, SYP, KCNH8, OR5K3, RYK, USP48, DIMT1, MRPL13, PNO1, CERCAM, SPPL2A, MAGEB2, OR52J3, SPARCL1, SRBD1, NUTF2, MASTL, PCDHA10, CAPN3, MGAM2, ST7L, LYSMD3,
SLC39A3, AANAT, ZMYM1, DNASE2, EGR1, PCDHB4, ABCG2, SMG9, OR6C1, APOF, PLS3, TRIM60, GBP2, ZNF775, RMND5B, OR4E1, NUPR1, DTWD2, PKD2L2, ARMCX4, ALKBH5, RAD18, MMP12, OR10G9, WDR70,
WDR43, CTSS, OR4L1, OR7G3, OR4K2, SERPINA1, RNASE3, OR1J4, OR8B12, PPP4R3C, FANCI, FGB, MYH14, LRRC25, OR8A1, MED12, DRC8, FKBP6, DHX36, KLRB1, SBNO2, FABP9, OPRL1, DYNLRB1, RASA4B,
AGXT, MRPL16, CREBZF, LY6G5C, RTN2, UGT3A2, RASGRF2, DCAF8, GPR87, CIMIP1, ZC3HC1, GLIPR1L2, SOCS6, SHOC1, PECAM1, CCDC73, ACOT1, RPAP3, RHBDF2, ANXA10, OR1B1, OR4K1, PCDHGA9, SELPLG, CDCA8,
OR2K2, RPAP2, ANG, OR5W2, GPRC5D, RSRP1, PTPN3, POSTN, ACTR5, TTPAL, BTBD3, TMEM232, DDX19B, OR6C76, SLC34A2, FAM227A, SPCS3, OGFR, UCHL3, SERINC2, ATP5MGL, POLR2K, GCNT1, OR5P3, PLA2G12A,
EIF4G1, TGM3, RRP1B, PTPRA, ALDH3B2, PNLDC1, CCNI, PMEL, TECPR1, PDE4C, EXOSC4, DPH2, CDC5L, SAMSN1, CD59, SERPIND1, M1AP, TACR3, SRP19, RBM7, PIAS3, OR5D18, RBM33-DT, TMPRSS11D, ZBTB17,
SECISBP2, CFAP126, LRRC19, PHB1, ZNF239, ADCK5, DYNC2I2, GFPT1, OR6A2, TMEM156, SLC35A5, EPOR, CNTN5, TIGD2, ZNHIT6, LOC112694756, OR4S2, PCDHA8, FAM151B, CSTPP1, PCDHB7, SLC51B, MCL1, OR13A1, LCE5A,
CHFR, PRPSAP2, FAM240B, CPVL, VWA5B2, KCNJ15, PCDHGB1, GTPBP10, TFAP2D, PARP6, GPT2, GLIPR1L1, CIROZ, PCDHA4, KAT6B, ASCC1, DNAH7, CCNG2, EMG1, MIGA2, OR56B1, RPTN, ORM2, RLIG1, APOL3,
MOV10L1, TMEM192, DPPA4, FAIM, HSD17B14, OR52A5, FHL2, SLC13A4, PCDHA11, UPRT, COQ5, USP7, PLPPR2, RPS9, TNFRSF10D, CATSPERZ, UCMA, TTC23, STX18, DYNC2H1, CTSO, DACT1, SSBP1, PDHX, PAX4,
SH3BGRL, OR8B3, NUCB2, LILRB5, ACSBG2, OR5M9, SLC26A8, GRK2, ARMC12, PLPP3, LRTM3, GGT5, SNCA, RNF122, DKK1, CEP135, CEP78, CCDC66, XCL1, OR4C12, DNAH8, POLR1B, TSPYL4, DYNLT2B, SLC29A1,
KNTC1, CNOT6, ZNF25, PTTG1, SUCLG1, MAGEB16, ZNF383, OR8D4, PKD1L3, SREK1IP1, MED24, RTL3, CCR9, TRAF3IP2, ZNF121, FAM169A, CSNK2A2IP, SLC6A9, POU2F3, CGRRF1, DSTN, CACNB2, NME6, PRKCSH, CARD6,
TCF15, ZDHHC18, HSPB6, DNAJC12, LAMP5, CMTM6, KRTAP3-3, HEATR3, PHKG1, ZNF22, SLC19A1, CBY1, TSPO, ERMAP, SULT1B1, OR52N4, CHRM4, OR13C8, PDZD2, CD1D, CLRN1, METTL16, OR2A1, ARMC2, S100A9,
SHMT1, LRIF1, QRFPR, OR12D3, ARHGEF2, MARCKS, CSTF3, SLC35A1, CCDC107, IRAK1BP1, PROSER3, KLHL31, PAN3, SLC9B1, SNRNP70, ACAD9, ERRFI1, SRSF1, UPK3B, RAB1A, ACAD8, CD28, TMEM212, CRB1, CUL5,
HSCB, CNNM4, PGM1, LIMS2, RAB23, TPTE, SELENBP1, DEFB105B, SLC38A6, TRMT5, MBIP, ZC4H2, RNASE10, CLDND2, DNAJC11, CNTLN, MRPS10, CALHM3, SLPI, GOLT1A, OR56B4, HEATR4, AP3M2, SLC33A2, IHO1,
KBTBD8, ASB13, ZZEF1, CYB5D2, ZNF475, SRSF10, HSPE1, ERVFRD-1, H2AC21, MLC1, TMEM207, BAG4, LSM1, H1-3, FRAT1, VPS36, ABHD16A, SYSRN, TCIM, PLEKHF1, RNF212B, BBC3, KLB, ILDR2, PHEX,
ZNF724, OR9G4, RMC1, FNBP4, PRDX5, ZFYVE27, SLC48A1, NME7, FMO4, OR51Q1, PCDHGA7, LAMA1, VAMP4, IGSF8, MARCHF8, TMEM236, EBF2, CFHR1, MBLAC1, FCER1A, PLA2G2A, FGL1, SASS6, LDLR, BRDT,
RAB29, REXO5, ANKRD22, DNTT, ADGRF3, OR9Q2, UGT2A2, CXCL3, TGM4, TMEM167A, CD24, GSDMC, TRIM13, TUB, CDH15, GTF3A, MRPL35, MSR1, ATG3, ARID5B, OR2A5, PCDHB16, NXPE2, STRC, CD80,
OR2AP1, GEN1, SMC6, TRPV2, PDPR, FMR1NB, NSG2, EVI2B, MPEG1, ZC3H3, TRAPPC13, NDN, APOOL, OR4P4, REG1B, BUB1B, OR52P1, LRRIQ4, MPHOSPH6, SPATA31H1, PHB2, RHOBTB1, CPA1, RGS18, BHMT,
SPAM1, PRODH2, COQ4, IDH3A, TM4SF19, HEATR5A, PDZD9, ERCC3, OR6N2, CDC25C, OR6X1, SCPEP1, PLSCR5, AGBL2, MACC1, SERTAD1, ABCB1, OR1N1, MBD3L5, TEKT1, NLRP14, BBS2, OR5M11, TFEC, DCUN1D5,
ACTC1, DSG1, H2AB2, NEB, AKNAD1, NSD3, CTAG1B, PAX1, RARB, CLEC18C, DHRS7, CKS2, IL1RAPL2, SPATA17, AQP4, GDPD4, IFIT1B, PCNT, PIGK, ZKSCAN4, IFT56, ANXA2, CENPQ, ARMCX5, GPRASP1,
CNIH4, MPZ, OR6F1, MGP, LGI2, PIGU, H2AC4, SYTL2, IFI35, NRAS, SLC27A4, BAAT, RGS20, KLHDC8B, SNN, TECRL, NEDD1, GP2, SLC6A5, RASSF4, KCTD1, SLCO1C1, RDH8, STK4, ARFGAP1,
RUBCNL, TUFM, CCDC70, MUSK, YIF1B, ELOVL6, CNTN6, ATP6V1E1, GNAT3, IRF2BP1, DIPK1C, COL5A2, TMPPE, GLB1, CCDC3, GRIN3B, CYLC1, GLRB, ODAD3, MAML3, HDGF, DNPH1, OR2L13, CLEC9A, ZNF83,
LIPH, OASL, CAV3, MCAT, USP44, HNRNPF, PLSCR4, TSLP, ZBTB12, MAPKAP1, OR5AS1, TMA16, SCRN2, MIURF, PTPRQ, BOD1L1, ODF2L, OR5D14, SMC5, MED21, EXOC2, MED6, ALPK3, APOBEC3H, FAM107B,
NVL, CCDC170, IFT74, BRMS1L, PPEF1, DGKK, AP4E1, CCN2, EPGN, SFXN1, POLR2D, TSEN2, RXFP1, GAP43, TJAP1, SPCS2, SEMA6D, MBD3L1, MAP2K2, UNC93B1, SLC9C2, HRNR, YIPF4, PLB1, CLRN3,
ARTN, PPARGC1A, CISH, EPYC, LANCL2, SYNRG, GTF2IRD2B, CCL27, ARHGEF6, NSUN5, PDCL2, GIMD1, SLC22A13, HDHD3, FBXO17, ACP6, OR2T1, KBTBD6, ERAP1, MTAP, MIB1, PHF20, CORO1A, CCDC150, SLC25A46,
HNRNPC, NUBP2, FAM50B, SPINK9, SLC2A5, TOMM20L, NHLH2, SMARCA4, DHRS7B, MOGAT1, OR4N5, SLFN11, UBOX5, FASTKD5, GPATCH3, PEX19, TP63, OR5F1, NOM1, HEXA, MMGT1, SCN2A, TRPV5, ACTRT3, OR10X1,
NUSAP1, MYO18A, MYL6B, RPL23, TMPRSS11A, SRRM2, OR6C74, SEMG2, ATP6V0D2, DNAH14, GNAT2, KPNA3, BOLA1, OR8K1, OR2D2, SPINK14, GJE1, DEFB113, GNG10, FPGT-TNNI3K, ARPC1B, LYRM2, AEBP2, DYTN, OGFRL1,
DNTTIP2, PALM2AKAP2, CDA, TP53RK, PSMD12, CALU, YJU2, H2AX, IFT80, TTK, UBL4A, NLRP12, ALG13, GIPR, KERA, CDON, RSBN1L, FABP2, KTI12, PNMA6F, MTERF1, LZTS1, RRAD, SENP2, CP,
CFAP44, KDM8, METTL5, TCEANC, PCDHGA8, ABCC5, SLCO6A1, PPIL2, WFDC11, ATAD1, CAPZA2, BRCC3, CKMT1B, POFUT3, MYNN, DRD3, UQCRB, SPATA18, TRPC7, MTURN, RAB33B, CYP2J2, LOC102724652, FIGN, SLC24A4,
ATG4A, ABCG8, MED29, PAF1, TRAT1, TEDDM1, NANOS3, OR4F15, UPK1B, CDH23, WDR62, STX11, OR4C6, ARHGEF38, CRISP2, KDM5B, DDX3Y, RHOG, EYA3, DDX11, AOC1, CYP27B1, RBM47, OR6K6, CPA2,
TMEM92, UGT1A7, DDX27, WASL-DT, GSDMA, OR10W1, CYB5A, SHLD3, WARS2, PTRH2, TPST1, CAND2, TENT2, EIF4ENIF1, CRAT, TTC32, DNM1L, DYNC2LI1, COPA, ATP6V1F, MRPL10, LRRC46, PANK2, HOOK2, COASY,
THRAP3, CD38, FTMT, NRCAM, OXGR1, ACADS, MED23, PUS10, SDHAF1, TTC5, CYP4F2, OGN, MTMR14, KLHL24, NUDT2, XRCC4, PIGC, GALNT11, DDX18, OMG, MUC15, CLIC1, ELOVL5, GTF3C6, AMBRA1,
TIGIT, MCM4, OCM, RCAN2, ACTBL2, OR1A2, MEOX1, RORA, DHX32, ATP6AP1, CTC1, CENPP, SUN5, TMEM71, ATG4C, MDM4, ZSCAN12, APBB1IP, PP2D1, SVOPL, TSACC, CCT3, OR10G6, OR4F29, IL22,
RABIF, TRNT1, RBIS, ANKRD44, IL21, MROH2A, SMIM43, COX17, SMIM10L1, ASCL3, LGALS8, SLF2, CDKAL1, OAZ2, ESR1, GDI2, GTF3C3, OR9Q1, ZMAT2, AK4, OR52B2, UBE3C, RIMBP2, EXOSC9, CFAP157,
AGR2, CRYZ, FGF13, NOL8, STYX, VWA3A, SPMIP8, ABCA12, DUX4, RPS15, OR10C1, OR2L8, CCPG1, PIERCE2, AMTN, C5, EFCAB7, SRPK2, CBFA2T2, ZNF207, LYST, MMUT, MFN1, KRTAP4-1, COMMD3,
VEPH1, COPS8, MGAT4C, ARL14EP, SKP1, SLC60A2, G6PC3, MTMR9, GNG12, OR5A1, SDHC, IFIT3, MGST2, ERMARD, DYNLT2, ITK, SLITRK6, DYSF, SMIM26, ARHGAP29, CFAP107, SCCPDH, CKAP2, UNG, STX19,
TAS2R40, GLMN, TESMIN, MAGIX, KCTD4, PCGF3, TMEM177, MKRN2, ZC2HC1A, NUF2, TNFRSF11B, CPAMD8, RNF20, WSCD2, SF3A3, MS4A5, FOXI3, ANTXRL, ERBIN, VAPB, NUP133, OR5I1, OR10Z1, TAS2R39, RAB44,
OR56A3, KLF4, SMIM31, SCIN, OR2V2, NEK3, DCP2, ZNF541, AKT2, RCBTB1, MRPL44, WDFY1, PCBD2, ANXA11, CACNG3, GIMAP4, RPF1, EPSTI1, PLA1A, GINM1, TBC1D20, PDE6C, MYCT1, SKA3, MRPL57,
PEX26, PLET1, MUSTN1, HESX1, MAB21L1, TXNIP, ATP6V1H, PTPRU, NFAT5, TSG101, RPGRIP1, TMEM116, CCDC188, ABCD4, DEPDC1, LYZL2, ACCSL, SCO1, ADPRM, ANKS4B, DACH2, CBX1, LY9, MTFR2, ZSCAN25,
MBOAT1, NDST3, ACBD5, FARS2, LYRM4, CCDC62, OR11L1, HLA-DQB2, ARRDC3, TMED2, P2RY14, DMRT3, FCER2, LPAR6, MYH15, PLCXD2, INPP4A, FOXD1, AWAT1, TM7SF3, PHOX2B, MSTO1, TMEM183A, PCGF6, ASPN,
ADAM20, PTGER2, AEN, DPPA3, AKR1D1, TCF7L2, MINPP1, ZBP1, BCL2L2, ADSS2, CIAO3, LAMA4, OLA1, SLCO4C1, ROS1, OR52N5, KLRD1, TSPAN33, TMPRSS15, ZP3, OR2T7, IFI44L, RAP2B, DMD, RNF103-CHMP3,
MYADM, SEMA3E, KLF17, SCN3A, BANK1, CCDC25, BCL2L14, NKAP, GID4, CMC1, PCMTD1, CA9, UTP25, MBD4, ZNF260, NAALAD2, POGZ, SRARP, NDP, CD83, HIF1AN, EQTN, OR6C75, MILR1, ACTL7A,
TBCA, OR2W1, ZFYVE1, CCDC180, WDR44, NDUFB11, CREBRF, AGTPBP1, NAA35, SULT1C4, RLF, SPATA19, PNPO, MTOR, DGKB, MUC20, DAW1, CPA4, INSIG2, SELENOT, MARCHF5, SLC25A27, ABHD14A, ABHD14B, NIPSNAP3A,
WEE1, RBM15, PSMC6, SUMF1, OR8I2, ZNF558, MTERF2, DNMT3B, GRM1, RIPK2, RNF24, RILPL2, CT45A10, CCDC172, LRRTM3, ITGAL, P4HA2, LRRTM4, CNGB3, NR5A2, NDUFAF1, SFMBT2, POLM, CLN6, CD53,
WDR74, ADRA1A, PLA2G4E, AASDHPPT, SLC10A5, ASZ1, VTN, TSSK4, DPP8, BUB1, PRORP, TNP1, ITGAV, RAET1E, CCDC97, PGLYRP2, RBM8A, NEMF, MRPS18A, CMTM8, SLU7, HMGCR, PLCH1, LMF1, RAB3GAP1,
COX5A, SHPRH, FABP1, ELAPOR2, BRIX1, CCDC42, MARS1, ZBTB10, COG4, SULF1, FPR1, FGF10, TEX13D, SERINC1, PIK3CG, MTIF2, GPR34, CCR8, DEFB107A, SKA2, PRR11, TYRP1, VWA5A, MDFIC2, HFE,
PXDN, LGI3, TKTL2, C6orf89, SUSD1, SLC1A7, PIK3C2G, TENM4, ATG16L1, OPALIN, AURKAIP1, MYB, NSMCE1, GINS3, RAG2, ZNF511, IL33R, FJX1, TBC1D19, E2F7, SRL, TDO2, ZNF212, EPCIP, RFTN2,
OR51T1, CENPW, MRPL1, PLCD4, IL36R, RHAG, MRPS18B, PPP1R10, PPAN-P2RY11, USP53, PCDHGB2, RPL27A, LRGUK, ALG9, CCDC39, RIPOR3, LRIT2, SRFBP1, KDM1A, OXSM, CNRIP1, COPS2, OTOGL, ANKRD37, FARSA,
LRP11, C4A, PRR14, AARS1, LIMD1, PDSS1, LEPROT, PRKCI, ZMYND15, JMJD1C, GJA8, AIF1, RBMS2, OR10G2, WASHC4, MYOT, CLCN7, ZSCAN22, CNOT6L, ACACA, TADA2A, DEFB118, VPS4B, SAXO5, PARD6G,
HTR1A, PNPLA5, OTOR, SMPDL3A, CLDN10, HSD17B12, MTBP, OR6C2, DCLRE1A, NHLRC2, WDCP, NBR1, ST13, RPE65, HSD17B3, JAKMIP3, TSKS, RNPS1, PYROXD1, KCNK2, CYLC2, LCN8, NAAA, OR1S2, LRCH3,
OR14J1, CDH20, GTPBP3, FGFR4, SWT1, CAV2, OR5B12, ZCCHC13, PCYT1A, ESPL1, CD96, NXT2, MED15, OR13G1, DPEP2NB, HLA-DMB, AP1G2, LDB2, KLRK1, ZZZ3, TMEM140, MAGOHB, PHTF1, SPON1, AKR1C1,
PRKAA1, RAI2, SPAG4, TRMU, MAGEB6, PNPLA3, ACTA2, PCDHGA11, AKR1E2, MDH1B, CAPN6, GPKOW, SCOC, NFIA, RPF2, GPX1, TEAD2, CCR3, DDI1, ADAMTS17, OR2T8, PCCA, CASK, APBA3, MRPL54,
EIF4E3, ERICH5, CCL23, CMKLR2, RABL2A, PPP3R2, SLC11A1, CNOT2, ZNF628, SLC37A4, RPTOR, SLC3A1, HLTF, TSPAN3, ZCCHC12, COG1, UBA1, RUNX2, BIN2, HSPB1, GRN, EFEMP2, PLCG2, IPO7, MS4A2,
TEX36, ZNF638, CENPK, SEC16B, MIEF2, POLK, LENG8, DNAAF6, GSTK1, EYA1, DLC1, REV3L, OVCH2, VIT, SKA1, ACSM2B, CREG1, TARS2, CCNT1, SPMIP11, KHDRBS2, DCAF17, METTL8, OR10A2, FCRLA,
PDPN, INTS6L, PI4K2B, MIMS1, RNMT, OPN5, PABPN1, PPP2R1B, EBAG9, WDR20, SLC25A18, HEMK1, TES, CNBD2, RIPK1, KLKB1, PAPPA, COL1A2, LRIT3, FRMD4A, CST9L, SELENOK, TGOLN2, COL3A1, HNMT,
OSBPL8, R3HDM2, RNF144B, DERA, PHGDH, PKIG, APCS, RAD51AP2, CSN1S1, ZFP36, CCDC88A, COX7B2, XKR6, MAP3K13, OR6K2, LSM4, NMS, LAP3, STK11IP, ARG2, MCEMP1, PRDM14, SHCBP1, WDSUB1, TRIM44,
ZNF8, ASPM, PRRG4, MGLL, RPSA, BEST3, VPREB1, CTNND1, NPVF, SNAPC4, PRPF19, TEFM, PIP4P2, SAR1B, SEC24A, MIGA1, RTTN, OSTC, SGK3, SPRR3, SRXN1, KDM5D, NCSTN, OR5V1, PDIA6,
CILP, NOP58, CEP97, NAT8, HEMK2, H2BC5, MS4A4E, TLL1, RMDN2, CD300C, PLAC8L1, MCOLN2, DCLRE1B, INTS15, CAMSAP3, CTTN, ANAPC16, CNOT7, MTTP, SARM1, SLX9, CEP162, LIPT1, OR52E5, HIKESHI,
PRIMPOL, CASP3, CCDC34, SNRNP27, CD4, KRTAP13-2, OR5AR1, CENPL, DARS2, LY6L, SNX10, TAF1A, IL17D, PRRX1, FBXW9, UBA2, EDRF1, KASH5, PPWD1, ZBTB7A, PCDHGB6, TAC3, RP9, TFEB, LIPI,
SH2D1B, ALG1, DNAJC5, SLC38A9, LIPC, SLCO2A1, DCAKD, TPD52L3, PLPPR3, POGLUT1, CLINT1, ARL5A, YBEY, MCM3AP, RPL27, DAD1, OR2W3, CNNM2, GFAP, SIRT1, HOXA9, N4BP2, TNFSF9, TRIML2, AKAP11,
PRDM1, SLC7A11, TMEM61, AKAP9, REC114, BCL10, RBM41, ASTE1, NEK11, SMN1, OR5K2, HMOX1, MS4A7, SPC24, NYAP2, C4BPA, NMNAT2, SRI, LDHC, MYBPHL, SUDS3, KRR1, HSPG2, VPS33B, NNT,
PRX, APLNR, PEX14, FSBP, LDOC1, KCNU1, RIMOC1, METRN, C1S, ZSWIM7, PTGS1, EIF4E, CPLANE2, CXCR5, ATP5MC2, PDE1A, ZSWIM8, SCG2, NANS, DHDH, CD109, BRCA2, ZNRF1, TIE1, CCDC181,
MCOLN1, SELENON, GCA, CNOT11, POLR1A, IBSP, NDUFS4, ATOH7, FLT4, LARP7, ADGRV1, AKT1S1, NCBP1, PSMC3, TREM2, IL22RA2, TM4SF4, TAAR9, CAPZB, BPIFA1, CLRN2, PSMB2, OPRM1, RALGPS2, ALG12,
IRGM, PTPRZ1, MRPL50, PML, NUP43, PGLYRP3, RPS19BP1, GPN1, MLKL, ZNF345, SRPX2, HCAR3, MT3, SRP72, SRMS, KCTD14, NODAL, TTF1, CDC7, TMEM238L, P2RY13, UBE2V2, UGCG, GPAM, PTK6,
MMD2, SH3D19, CWC25, BOD1L2, SLC35F5, BCL11B, OR2A4, KIAA0586, TMEM81, ELK4, DTWD1, FAM227B, CASD1, BRIP1, RBBP9, GIMAP1, VWA3B, CUZD1, GNG11, HIVEP2, OR4A47, IPMK, UBE2C, ANGPTL3, GUSB,
INSRR, ADRA1B, SAMD9L, FAM3B, PTCRA, GLOD4, MRM3, COLEC11, GUCY2F, IFNAR2, RBMXL1, UBD, RBM4, UBL5, C1QTNF7, AKIRIN2, TGDS, TMEM270, TFB2M, CNST, TPRG1, GABARAPL1, CXCR6, FOXL1, PDCL3,
MORN4, PGGHG, RPUSD2, CHCHD2, GGT6, TAFA1, MYG1, TMEM139, REXO1, GPNMB, NPY1R, CCNDBP1, LPA, SLC12A6, ALDH4A1, TRIM23, CETN3, PCDHA1, PPIL4, MICA, COX11, STXBP4, ODAD2, HSPBAP1, COMMD10,
PLXNA2, SLC39A12, RNASE6, LRRD1, UQCRC1, NLRP10, BAZ2B, MARCHF7, CHCHD1, GIMAP7, NDUFA9, PEX7, TGIF2LY, C1QTNF5, TRIM52, TBCB, GIMAP5, VHL, HUS1, CLEC10A, SLC35D4, DZIP1, PCLAF, TBC1D31, RBM38,
SEC22B, NAMPT, SERPINA7, NSUN3, MTA3, ING3, CRLS1, TC2N, TET1, ANKRD34B, GK5, DNAJC5G, OSR1, NRDC, EXOSC10, CLN8, ZNF384, ARHGEF12, TAAR2, ZDHHC14, CUBN, DPP6, PTPRH, PBK, RFX3,
OPN1MW3, YPEL3, CAMK4, CCDC116, OR5B2, XIRP1, LMNB1, BPIFA3, LRIG3, SLC25A19, CD209, ETV3L, TPX2, NDUFB8, OLIG3, SNX19, BMP3, ZNF444, RRP9, FAM186A, FRMPD2, TENT5D, EIF3L, NEUROD2, MMRN1,
PPP1R15B, ANXA9, CATSPERH, CYB5B, MMP3, GMIP, RAPGEF2, ZNF397, DRP2, CENPC, IFT88, DNAI2, ABHD10, CCDC89, SLC9A2, RAB2A, TSC22D4, FANCL, LARP4, ZNF341, TMC1, OR10AD1, FYTTD1, RUBCN, LMTK3,
PCP4, ASB5, TRIM7, TMEM219, SLC12A9, LMNB2, TAX1BP1, DDX39A, IL7R, CDC34, DDAH1, KISS1, CNOT10, TMEM220, NUDT11, OR9A2, ZBTB16, SOS1, ASB7, PINX1, DMAC2, MINDY4B, VSIG1, TSPAN13, OR51L1,
DNAH12, GNE, TIA1, CHIT1, OR6K3, DMTF1, GASK1B, ASPRV1, ATP6V1B2, ASB12, RIPPLY2, ZNF146, PAX9, TMEM50A, CHMP1A, TMEM131, TMEM94, SMPD1, SCGB3A2, DTD2, GNL3L, DMRTA1, ARPC3, SEPSECS, KLHL6,
RAD23A, CHMP1B, ECI2, POLDIP3, MPG, PDPK1, SMIM10L2B, HAPLN2, SAXO1, CDK18, GET1, STK31, RAB38, ZBTB33, ZNF366, ANKRD6, CTSC, IL25, HOXC6, HOPX, CEP295, NR1H4, OR10S1, DOCK11, CCDC57,
RNFT2, SPRING1, TRIM56, MAT2B, CCDC198, GDAP1L1, MAK16, TCAIM, BSCL2, ANXA13, KIAA1549, H1-1, OR5A2, PCDH20, MC3R, YIPF1, TMCO2, TBC1D7, PDE7B, RTP4, ALKBH4, LRWD1, JKAMP, SLC9A7, MSX2,
GNRH1, CCDC14, UBE2D3, PCBD1, OR2B6, ITPRID2, VSIR, THRA, OR13D1, ERH, PAX5, RIPPLY3, IGSF10, OR51I1, AP1M1, RNF103, C1D, FFAR4, UFD1, CLEC4M, PPM1F, P2RY12, PCTP, TLR3, CRISPLD1,
NOPCHAP1, GRPEL2, RGS21, CXXC1, GIPC3, NUP98, PGAP2, PECR, TMEM169, STOML1, PPM1H, DIDO1, TMEM182, RPS23, DDX4, CYFIP1, ARHGAP30, SKIDA1, ITGAD, WEE2, FYB2, TNRC6A, TMEM161A, MCC, EPS8,
RTL8C, CEACAM21, PRKCG, VRK1, FANCA, SAE1, DENND6A, MRPL55, COX4I1, CDK5RAP1, RPL35, CAB39L, SETDB2, SOX6, TRMT1L, CLDN7, EXD2, RERG, ERCC2, OR51V1, CDC6, PPFIBP1, HILPDA, HACD2, CHAF1B,
BMP5, SLC12A8, HLF, ZDHHC20, TTI2, RCAN1, OIP5, CAMLG, ASB9, FLRT2, COX16, NCK2, TM4SF20, ABI2, LPIN3, TTLL2, COIL, CLHC1, BLTP3B, SAMM50, ARHGAP28, PRKD2, RBMXL3, SPINK13, SLC25A26,
ARL14, ECE1, CNN1, PNISR, ANO7, CCNB1IP1, HCFC2, LATS2, SLC6A4, ITGB6, LIPK, SUZ12, SPMIP6, SLC38A11, CACFD1, SUCLA2, HMGXB4, XPNPEP3, EPHA3, RNASEL, OR6Y1, H2BW1, PCDHGB5, COL6A3, SPHK1,
BUB1B-PAK6, FLG2, IGIP, RRH, THEMIS, GLIPR1, SLC29A4, RNF223, EXOSC2, NKIRAS1, YAP1, OR9H1, MARCHF4, KCTD18, RAB3GAP2, CR1, INPP5K, ATP13A4, EFCAB14, ATP6V0D1, TMEM14A, CCDC184, MRPL4, ATP8B4, AVL9,
PGAM4, NUAK1, PRPF18, EIF3A, EPHA7, OR4C3, IDO1, SLC35B2, FUNDC2, ASPSCR1, CHORDC1, PTCD1, CPSF4, ARSG, SLC16A6, GLG1, WDR77, OR2AT4, MAP7, NEIL2, TMEM147, CLDND1, CTDSP1, COMMD2, XPOT,
CPSF3, PLOD3, RHCE, KLK12, FOXO4, LPAR4, PABPC3, KIF14, SLC15A5, SLC35E2B, ATAD3A, SYNGAP1, ROCK1, ACOT8, PYGL, GADL1, MAD1L1, NUDT1, PES1, OR8G3, TNKS2, SHISA5, CSGALNACT2, EPHX4, MFF,
IQCF6, IDI2, EMC2, STIM2, SVIL, PPM1B, KBTBD7, VSIG2, KCNS1, SPMIP9, CCDC117, GPAT2, RP1L1, MLH3, TMC5, RECQL, KNL1, RNASE7, SERPINB8, ELMOD3, RETSAT, KIAA1210, SOAT1, UXS1, EMB,
LDHD, S100Z, ARSJ, NSMAF, RPL22L1, DNAJC30, GABRG1, ESM1, LSM5, FANCM, TMEM273, SEC24C, MAGT1, COTL1, CDK10, RPS5, GPR183, ADM2, OR6C3, CIMAP1A, FCHSD2, ZC3H7A, NEIL3, HDAC2, ADGRF4

Set: Foxj3
forkhead box J3.  (NCBI Entrez Gene Database, 22887)
Link: https://ncbi.nlm.nih.gov/gene/230700
